Disease: demyelinating disease
Species: Xenopus tropicalis
Database: Alliance of Genome Resources disease annotations
Description: A central nervous system disease that is characterized by damage to the myelin sheath present around nerve axons.
Identifier: DOID:3213
Synonyms: Clinically Isolated CNS Demyelinating Syndrome; demyelinating diseases; Demyelinating Disorder; Demyelinating Disorders; Demyelination; Demyelinations
Parent terms: is a neurodegenerative disease
Child terms with annotated genes: polyradiculoneuropathy (11); central pontine myelinolysis (3); progressive multifocal leukoencephalopathy (1); Demyelinating Autoimmune Diseases, CNS (143); Hereditary Central Nervous System Demyelinating Diseases (46)
Evidence codes: IEA electronic annotation

Associated genes (15):
- ccr2 (chemokine (C-C motif) receptor 2): marker via orthology, IEA based on Ccr2 (Rno)
- cd80 (CD80 molecule): marker via orthology, IEA based on CD80 (Hsa)
- cxcr2 (C-X-C motif chemokine receptor 2): implicated via orthology, IEA based on Cxcr2 (Rno)
- entpd1 (ectonucleoside triphosphate diphosphohydrolase 1): marker via orthology, IEA based on Entpd1 (Rno)
- LOC100485189 (trypsin): implicated via orthology, IEA based on KLK6 (Hsa)
- LOC100485347 (trypsin): implicated via orthology, IEA based on KLK6 (Hsa)
- LOC100487533 (trypsin): implicated via orthology, IEA based on KLK6 (Hsa)
- LOC100494223 (protein S100-B): implicated via orthology, IEA based on S100b (Rno)
- mbp (myelin basic protein): implicated via orthology, IEA based on Mbp (Rno)
- mrs2 (magnesium transporter MRS2): implicated via orthology, IEA based on Mrs2 (Rno)
- myc (MYC proto-oncogene, bHLH transcription factor): implicated via orthology, IEA based on MYC (Hsa)
- nefl (neurofilament light chain): marker via orthology, IEA based on NEFL (Hsa)
- nkx2-2 (NK2 homeobox 2): marker via orthology, IEA based on Nkx2-2 (Rno)
- ptgs2 (prostaglandin-endoperoxide synthase 2): marker via orthology, IEA based on PTGS2 (Hsa)
- tubb4a (tubulin beta 4A class IVa): implicated via orthology, IEA based on Tubb4a (Rno)

Further genes annotated to more specific terms (184):
phactr2, timd4, vdr, klc1, tmem106b, ptprc, polr3b, mhc2-dab, sftpb, rgma, h6pd, tnfrsf1a, LOC100490385, hcrt, slc25a12, bdnf, sh2d2a, faslg, XB5960289, LOC101732468, sox2, hepacam, polr1a, hycc2, polr3k,
ctss, pla2g7, LOC101732506, pycr1, nectin2, LOC100493300, gc, LOC116408033, mmp9.2, LOC116406858, LOC100488536, ciita, aimp2, mmp19, b4galt6, LOC100493140, cd40, degs1, gdnf, apoa1, timp1, clec16a, LOC100494295, ctla4, fcgr1,
mag, XB5763442, LOC101730710, fcrlb, cmpk2, adipoq, LOC100496169, rars1, hspa8, polg, fcrla, nog, lrch1, prf1, il6, LOC116406860, aqp4, LOC100491214, bche, LOC116406665, hspd1, mhc2-daa, XB22061511, kif1b, jag1,
cd36l, cnp, il1b, LOC100491547, tmem163, LOC100497496, eprs1, aimp1, il4r, notch4, mlc1, edn1, col1a1, LOC105946938, a2m, hdac1, ccl4, LOC105948365, LOC100494132, pnmt, igf2, acan, il21r, b4galt5, atp11a,
ndufs2, adamts14, LOC116406856, hycc1, ccl5, gprc5b, ache, LOC100494563, ngfr, grn, trex2, LOC100498318, agt, ptpn22, gjc2, vps11, mal, cxcl8a, arsa.2, mphosph9, ufm1, nefh, cd36, apoa4, gabra3,
serpine1, XB5857568, aqp1, polr3a, gstm1, psap, gli1, LOC100487834, XB5862139, LOC116406483, cntf, cfh, shh, slc11a1, LOC108644855, rnf220, cxcl8a.2, LOC100494460, hikeshi, fas, tnf, XB990108, cd86, cav1, btnl8,
slc35b2, cxcl2, aire, padi2, plp1, cxcl8b.2, polr1c, LOC100489487, cldn11, hsp90ab1, XB22041735, galc, irf5, bcl2l2, cst8, arsa, LOC105946710, kif5a, rhoc, gstt1, LOC100496876, rhoa.2, prf1.2, tmem63a, cd59,
LOC116406716, tap2, pmp22, mecr, svep1l, XB5816429, ifng, a2mb, ctsb
